Organism: Homo sapiens
Source: Enrichr library Rare Diseases GeneRIF ARCHS4 Predictions
Set type: genes associated with a disease
Resource: https://www.ncbi.nlm.nih.gov/gene/about-generif

Genes (200):
TNFAIP2, RHOG, B4GALT5, TYK2, SDF4, CSNK1G2, SBNO2, EHBP1L1, AXIN1, GCN1, KLF13, TRIM25, VASP, TRAPPC10, XAB2, TFEB, RAPGEF1, ARAP1, SMG5, LILRB3, TICAM1, ELF4, MAPKAPK3, WDR1, CAPZB,
NELFB, EML3, ZDHHC18, ILRUN, CLASRP, LYN, ZNF865, UBN1, PPP1R18, UNC93B1, VPS37C, ISY1-RAB43, SBF1, BCL3, APOBR, PRKACA, RPS6KA1, MYBBP1A, CCDC71, SIGLEC9, WI2-1896O14.1, PIK3R5, PSAP, FHOD1, TKT,
GRK6, RELB, APH1A, XPO6, FMNL1, ETF1, PPTC7, CTSZ, ANAPC2, HIRA, RNF19B, SLC15A3, SLC6A6, ABCD1, SPI1, ADAM8, CPSF7, PTPN1, KDM5C, ITGAX, PNPLA6, AP5B1, GNAI2, CSF2RB, NOD2,
ZNF710, USP19, TLR8, DCAF15, EHD1, SEPTIN9, MAPKAPK2, PPP6R1, STXBP2, CEBPB, PIM3, PPIF, NBEAL2, DHX37, ANXA11, MAPKAP1, DENND5A, LILRB2, THEMIS2, TRAPPC14, CTDNEP1, NADK, CSK, OGFR, DENND4B,
ZDHHC5, PACSIN2, MAN2B1, TATDN2, DHX38, TCIRG1, CHMP4B, PLEKHM2, PPP1R9B, CARM1, ZNF592, MAP3K3, YBX3, ARHGEF11, CYTH1, ESRRA, EFHD2, PLEKHO2, GMIP, FGR, STAT5B, ELL, NCF2, CMTR1, LITAF,
PES1, TFE3, IMPDH1, OSCAR, TGFB1, SMARCD2, UPF1, SART1, SH3BP1, STAT5A, MFN2, FAM120A, GRAMD1A, ARRB2, PILRA, SZRD1, DNM2, MOGS, IFNGR2, PICALM, NUCB1, U2AF2, SIRPA, REXO1, NINJ1,
RAB35, TMEM259, KLF16, PHRF1, PABPC4, GAA, TAOK2, DHX34, GNB2, EMILIN2, UBTF, SMAP2, USF2, CLUH, OAZ1, STK40, EIF3B, TOM1, PBX2, CDC37, MGAT1, BLTP2, NOP9, RXRA, GAK,
MYO9B, ACSL1, TLR2, DNASE1L1, NFKB2, SH3BP5L, CCAR2, MAFG, GATAD2A, BAG6, GRK2, FLII, TLN1, ARHGEF2, TRIP10, SUPT6H, GRINA, TNIP1, GRN, CLCN7, ATXN7L3, SECTM1, HCK, OGDH, FOXO4

Gene set: Chronic progressive external ophthalmoplegia
